voltage-gated potassium channel activity
Mus musculus, Gene Ontology annotations

Enables the transmembrane transfer of a potassium ion by a voltage-gated channel. A voltage-gated channel is a channel whose open state is dependent on the voltage across the membrane in which it is embedded.

Identifier: GO:0005249
Synonyms: voltage gated potassium channel activity; voltage-dependent potassium channel activity; voltage-gated potassium ion channel activity; voltage-sensitive potassium channel
Parent terms: is a potassium channel activity; is a voltage-gated monoatomic cation channel activity
Child terms with annotated genes: inward rectifier potassium channel activity (27); delayed rectifier potassium channel activity (24); open rectifier potassium channel activity (1); outward rectifier potassium channel activity (23); voltage-gated potassium channel activity involved in cardiac muscle cell action potential repolarization (13); voltage-gated potassium channel activity involved in SA node cell action potential depolarization (1)
Aspect: molecular function
Evidence codes: IBA biological aspect of ancestor; IDA direct assay; IEA electronic annotation; IMP mutant phenotype; ISO sequence orthology; ISS sequence or structural similarity; TAS traceable author statement

Genes annotated directly (30):
- Kcna2 (potassium voltage-gated channel, shaker-related subfamily, member 2): enables, IDA PMID:12527813; IDA PMID:20696761; IMP PMID:20696761; IDA PMID:21233214; 5 more
- Hcn3 (hyperpolarization-activated, cyclic nucleotide-gated K+ 3): enables, IDA PMID:15923185; IEA; IBA; ISO
- Kcna4 (potassium voltage-gated channel, shaker-related subfamily, member 4): enables, IDA PMID:27582084; IEA; ISS; ISO
- Kcnc4 (potassium voltage gated channel, Shaw-related subfamily, member 4): enables, IEA; ISS; ISO
- Kcnk2 (potassium channel, subfamily K, member 2): enables, IDA PMID:11560940
- Kcnq4 (potassium voltage-gated channel, subfamily Q, member 4): enables, IMP PMID:16437162; IEA; ISS; IBA; 1 more
- Hcn1 (hyperpolarization activated cyclic nucleotide gated potassium channel 1): enables, IMP PMID:22006928; IEA; IBA; ISO
- Lrrc38 (leucine rich repeat containing 38): enables, IBA
- Kcnb1 (potassium voltage gated channel, Shab-related subfamily, member 1): enables, IEA; ISO; ISO PMID:15046870
- Lrrc55 (leucine rich repeat containing 55): enables, IBA; ISO
- Kcnk9 (potassium channel, subfamily K, member 9): enables, IDA PMID:20351106
- Kcna5 (potassium voltage-gated channel, shaker-related subfamily, member 5): enables, IDA PMID:11349004; IDA PMID:8226976; IEA; ISO
- Kcnc3 (potassium voltage gated channel, Shaw-related subfamily, member 3): enables, IDA PMID:15217387; IDA PMID:18448641; IDA PMID:18539595; IDA PMID:21479265; 3 more
- Kcnk5 (potassium channel, subfamily K, member 5): enables, IDA PMID:20351106
- Kcne1 (potassium voltage-gated channel, Isk-related subfamily, member 1): contributes to, ISO | enables, ISO
- Kcnma1 (potassium large conductance calcium-activated channel, subfamily M, alpha member 1): enables, IMP (occurs in smooth muscle cell; occurs in detrusor muscle of bladder) PMID:15184377; IDA PMID:7687074; TAS; IDA PMID:16081418; 2 more
- Kcnh4 (potassium voltage-gated channel, subfamily H (eag-related), member 4): enables, IEA; IBA
- Kcnh3 (potassium voltage-gated channel, subfamily H (eag-related), member 3): enables, IEA; IBA
- Kcnc1 (potassium voltage gated channel, Shaw-related subfamily, member 1): enables, IEA; ISS; ISO
- Kcnh2 (potassium voltage-gated channel, subfamily H (eag-related), member 2): enables, IDA PMID:9351446; IEA; ISO
- Kcnc2 (potassium voltage gated channel, Shaw-related subfamily, member 2): enables, IDA PMID:10561420; IMP PMID:10903572; IMP PMID:15317859; IEA; 2 more
- Kcna3 (potassium voltage-gated channel, shaker-related subfamily, member 3): enables, IDA PMID:25644777; IDA PMID:27802162; IEA; ISO
- Kcnh8 (potassium voltage-gated channel, subfamily H (eag-related), member 8): enables, IEA; IBA; ISO
- Lrrc26 (leucine rich repeat containing 26): enables, IBA; IEA; ISO
- Lrrc52 (leucine rich repeat containing 52): enables, IBA; IEA; ISO
- Tmem43 (transmembrane protein 43): enables, ISO (part of potassium ion transport); IEA
- Kcnq1 (potassium voltage-gated channel, subfamily Q, member 1): contributes to, ISO | enables, IDA PMID:8900282; IEA; ISO
- Kcnd2 (potassium voltage-gated channel, Shal-related family, member 2): enables, IEA; ISS; ISO
- Kcnq5 (potassium voltage-gated channel, subfamily Q, member 5): enables, IDA PMID:15963599; IEA; IBA; ISO
- Kcna7 (potassium voltage-gated channel, shaker-related subfamily, member 7): enables, IDA PMID:11896454; IDA PMID:16801386; IDA PMID:9488722; IEA

Genes annotated directly: enables, IEA; ISO (10):
- Kcna1 (potassium voltage-gated channel, shaker-related subfamily, member 1)
- Kcna10 (potassium voltage-gated channel, shaker-related subfamily, member 10)
- Kcna6 (potassium voltage-gated channel, shaker-related, subfamily, member 6)
- Kcnd3 (potassium voltage-gated channel, Shal-related family, member 3)
- Kcne2 (potassium voltage-gated channel, Isk-related subfamily, gene 2)
- Kcnh6 (potassium voltage-gated channel, subfamily H (eag-related), member 6)
- Kcnh7 (potassium voltage-gated channel, subfamily H (eag-related), member 7)
- Kcnj11 (potassium inwardly rectifying channel, subfamily J, member 11)
- Pkd2 (polycystin 2, transient receptor potential cation channel)
- Snap25 (synaptosomal-associated protein 25)

Genes annotated directly: enables, IEA (20):
- Cnga2 (cyclic nucleotide gated channel alpha 2)
- Kcnab1 (potassium voltage-gated channel, shaker-related subfamily, beta member 1)
- Kcnab2 (potassium voltage-gated channel, shaker-related subfamily, beta member 2)
- Kcnab3 (potassium voltage-gated channel, shaker-related subfamily, beta member 3)
- Kcnb2 (potassium voltage gated channel, Shab-related subfamily, member 2)
- Kcnd1 (potassium voltage-gated channel, Shal-related family, member 1)
- Kcne3 (potassium voltage-gated channel, Isk-related subfamily, gene 3)
- Kcne4 (potassium voltage-gated channel, Isk-related subfamily, gene 4)
- Kcne5 (potassium voltage-gated channel subfamily E regulatory subunit 5)
- Kcnf1 (potassium voltage-gated channel, subfamily F, member 1)
- Kcng1 (potassium voltage-gated channel, subfamily G, member 1)
- Kcng2 (potassium voltage-gated channel, subfamily G, member 2)
- Kcng3 (potassium voltage-gated channel, subfamily G, member 3)
- Kcng4 (potassium voltage-gated channel, subfamily G, member 4)
- Kcnh1 (potassium voltage-gated channel, subfamily H (eag-related), member 1)
- Kcns1 (K+ voltage-gated channel, subfamily S, 1)
- Kcns2 (K+ voltage-gated channel, subfamily S, 2)
- Kcns3 (potassium voltage-gated channel, delayed-rectifier, subfamily S, member 3)
- Kcnv1 (potassium channel, subfamily V, member 1)
- Kcnv2 (potassium channel, subfamily V, member 2)

Genes annotated directly: enables, IEA; ISS; IBA; ISO (5):
Hcn2, Hcn4, Kcnh5, Kcnq2, Kcnq3

Shown not to apply (2):
- Kcna5 : enables, IDA PMID:8226976
- Kcne1 : enables, IDA PMID:8900282

Further genes annotated to more specific terms (32):
Abcc9, Kcnip2, Kcnj1, Kcnj10, Kcnj12, Kcnj13, Kcnj14, Kcnj15, Kcnj16, Kcnj2, Kcnj3, Kcnj4, Kcnj5, Kcnj6, Kcnj8, Kcnj9, Kcnk1, Kcnk10, Kcnk13, Kcnk16, Kcnk18, Kcnk3, Kcnk4, Kcnk6, Kcnk7,
Kcnn1, Kcnn2, Kcnn3, Kcnn4, Kcnt1, Kcnt2, Scn2b
